LAMTOR4
Homo sapiens, miEAA, NPInter mature

microRNAs (23):
- hsa-miR-185-3p
- hsa-miR-378a-5p
- hsa-miR-378h
- hsa-miR-212-5p
- hsa-miR-6504-3p
- hsa-miR-4306
- hsa-miR-4770
- hsa-miR-6088
- hsa-miR-378i
- hsa-miR-365b-3p
- hsa-miR-193b-3p
- hsa-miR-143-3p
- hsa-miR-378c
- hsa-miR-4644
- hsa-miR-331-3p
- hsa-miR-3064-3p
- hsa-miR-346
- hsa-miR-149-3p
- hsa-miR-378d
- hsa-miR-138-2-3p
- hsa-miR-766-3p
- hsa-miR-365a-3p
- hsa-miR-422a
